Organism: Rattus norvegicus
Source: miEAA, miRWalk Organs mature

microRNAs (2):
- rno-miR-338-3p
- rno-miR-1-3p

microRNA set: Membranes
